Organism: Homo sapiens
Source: DGIdb

Targets (6):
- GLP1R (glucagon like peptide 1 receptor): DTC
- ATXN2 (ataxin 2): DTC
- PIP4K2A (phosphatidylinositol-5-phosphate 4-kinase type 2 alpha): DTC
- NR2F2 (nuclear receptor subfamily 2 group F member 2): DTC
- EHMT2 (euchromatic histone lysine methyltransferase 2): DTC
- MAPK1 (mitogen-activated protein kinase 1): DTC

Compound: GNF-PF-1678
